# positive regulation of protein catabolic process

Organism: Macaca mulatta
Source: Gene Ontology annotations
Aspect: biological process
Evidence codes: IBA biological aspect of ancestor; IEA electronic annotation

Any process that activates or increases the frequency, rate or extent of the chemical reactions and pathways resulting in the breakdown of a protein by the destruction of the native, active configuration, with or without the hydrolysis of peptide bonds.

Genes annotated directly (3):
- A0A5F8AFT0: involved in, IBA
- ASB11 (ankyrin repeat and SOCS box containing 11): involved in, IBA
- ASB5 (ankyrin repeat and SOCS box containing 5): involved in, IBA

Genes annotated directly: involved in, IEA (42):
- AMER1 (APC membrane recruitment protein 1)
- FAF1 (Fas associated factor 1)
- EZR (ezrin)
- MSN (moesin)
- VPS28 (VPS28 subunit of ESCRT-I)
- TNF (tumor necrosis factor)
- HSPA5 (heat shock protein family A (Hsp70) member 5)
- ATG7 (autophagy related 7)
- HSP90AA1 (heat shock protein 90 alpha family class A member 1)
- UFL1 (UFM1 specific ligase 1)
- DTL (denticleless E3 ubiquitin protein ligase homolog)
- UBXN2A (UBX domain protein 2A)
- C4BPB (complement component 4 binding protein beta)
- STX5 (syntaxin 5)
- SEC22B (SEC22 homolog B, vesicle trafficking protein)
- OAZ2 (ornithine decarboxylase antizyme 2)
- EGLN2 (egl-9 family hypoxia inducible factor 2)
- SGSM3 (small G protein signaling modulator 3)
- SORL1 (sortilin related receptor 1)
- OAZ1 (ornithine decarboxylase antizyme 1)
- SNF8 (SNF8 subunit of ESCRT-II)
- VCP (valosin containing protein)
- OAZ3 (ornithine decarboxylase antizyme 3)
- DDB1 (damage specific DNA binding protein 1)
- DDRGK1 (DDRGK domain containing 1)
- NSF (N-ethylmaleimide sensitive factor, vesicle fusing ATPase)
- VIP (vasoactive intestinal peptide)
- NKD1 (NKD inhibitor of WNT signaling pathway 1)
- PLK2 (polo like kinase 2)
- DCAF1 (DDB1 and CUL4 associated factor 1)
- SOX17 (SRY-box transcription factor 17)
- TNFAIP3 (TNF alpha induced protein 3)
- ATP5IF1 (ATP synthase inhibitory factor subunit 1)
- RNF41 (ring finger protein 41)
- RBX1 (ring-box 1)
- RDX (radixin)
- MYLIP (myosin regulatory light chain interacting protein)
- AXIN1 (axin 1)
- DAB2IP (DAB2 interacting protein)
- FOXO1 (forkhead box O1)
- CUL4A (cullin 4A)
- RAB7A (RAB7A, member RAS oncogene family)

Further genes annotated to more specific terms (109):
- PLK3 (polo like kinase 3)
- DVL1 (dishevelled segment polarity protein 1)
- CBFA2T3 (CBFA2/RUNX1 partner transcriptional co-repressor 3)
- DDA1 (DET1 and DDB1 associated 1)
- COP1 (COP1 E3 ubiquitin ligase)
- USP5 (ubiquitin specific peptidase 5)
- LOC720054 (heat shock 70 kDa protein 1A)
- CD81 (CD81 molecule)
- ZYG11B (zyg-11 family member B, cell cycle regulator)
- PABIR3 (PABIR family member 3)
- BAG6 (BAG cochaperone 6)
- TGFB1I1 (transforming growth factor beta 1 induced transcript 1)
- USP13 (ubiquitin specific peptidase 13)
- PYHIN1 (pyrin and HIN domain family member 1)
- RACK1 (receptor for activated C kinase 1)
- RNFT1 (ring finger protein, transmembrane 1)
- PSEN1 (presenilin 1)
- EDEM2 (ER degradation enhancing alpha-mannosidase like protein 2)
- CLU (clusterin)
- PSMD10 (proteasome 26S subunit, non-ATPase 10)
- PCSK9 (proprotein convertase subtilisin/kexin type 9)
- RAD23A (RAD23 homolog A, nucleotide excision repair protein)
- PTK2B (protein tyrosine kinase 2 beta)
- DAB2 (DAB adaptor protein 2)
- MAPK9 (mitogen-activated protein kinase 9)
- GSK3B (glycogen synthase kinase 3 beta)
- TREM2 (triggering receptor expressed on myeloid cells 2)
- ERF (ETS2 repressor factor)
- NRDC (nardilysin convertase)
- FZR1 (fizzy and cell division cycle 20 related 1)
- GSK3A (glycogen synthase kinase 3 alpha)
- BCAP31 (B cell receptor associated protein 31)
- LDLR (low density lipoprotein receptor)
- PPEF1 (protein phosphatase with EF-hand domain 1)
- RNF180 (ring finger protein 180)
- NUB1 (negative regulator of ubiquitin like proteins 1)
- SIRT1 (sirtuin 1)
- SOCS5 (suppressor of cytokine signaling 5)
- NOP53 (NOP53 ribosome biogenesis factor)
- SIRT6 (sirtuin 6)
- TRAF7 (TNF receptor associated factor 7)
- PIAS1 (protein inhibitor of activated STAT 1)
- L3MBTL3 (L3MBTL histone methyl-lysine binding protein 3)
- UBQLN2 (ubiquilin 2)
- APOE (apolipoprotein E)
- CDC20 (cell division cycle 20)
- SNX9 (sorting nexin 9)
- PRKN (parkin RBR E3 ubiquitin protein ligase)
- SMURF1 (SMAD specific E3 ubiquitin protein ligase 1)
- UBQLN1 (ubiquilin 1)
- SGTA (small glutamine rich tetratricopeptide repeat co-chaperone alpha)
- GABARAP (GABA type A receptor-associated protein)
- TRIB1 (tribbles pseudokinase 1)
- NEURL3 (neuralized E3 ubiquitin protein ligase 3)
- SIRT2 (sirtuin 2)
- CCDC6 (coiled-coil domain containing 6)
- PLK1 (polo like kinase 1)
- LRRK2 (leucine rich repeat kinase 2)
- SOCS4 (suppressor of cytokine signaling 4)
- CCDC22 (coiled-coil domain containing 22)
- FBXW8 (F-box and WD repeat domain containing 8)
- DET1 (DET1 partner of COP1 E3 ubiquitin ligase)
- RNF139 (ring finger protein 139)
- EGF (epidermal growth factor)
- SIK2 (salt inducible kinase 2)
- PACSIN3 (protein kinase C and casein kinase substrate in neurons 3)
- IFNG (interferon gamma)
- CDK1 (cyclin dependent kinase 1)
- BCAP29 (B cell receptor associated protein 29)
- TRIB3 (tribbles pseudokinase 3)
- ADRA2A (adrenoceptor alpha 2A)
- EDEM1 (ER degradation enhancing alpha-mannosidase like protein 1)
- ATXN3 (ataxin 3)
- PAQR3 (progestin and adipoQ receptor family member 3)
- HERPUD1 (homocysteine inducible ER protein with ubiquitin like domain 1)
- SH3RF2 (SH3 domain containing ring finger 2)
- A0A5F8ALB9
- NKD2 (NKD inhibitor of WNT signaling pathway 2)
- TMX1 (thioredoxin related transmembrane protein 1)
- RNFT2 (ring finger protein, transmembrane 2)
- OSBPL7 (oxysterol binding protein like 7)
- PRICKLE1 (prickle planar cell polarity protein 1)
- MARCHF2 (membrane associated ring-CH-type finger 2)
- SNX33 (sorting nexin 33)
- LAPTM5 (lysosomal protein transmembrane 5)
- HSPBP1 (HSPA (Hsp70) binding protein 1)
- TRIB2 (tribbles pseudokinase 2)
- RCHY1 (ring finger and CHY zinc finger domain containing 1)
- TMTC3 (transmembrane O-mannosyltransferase targeting cadherins 3)
- AXIN2 (axin 2)
- ZER1 (zyg-11 related cell cycle regulator)
- AKT1 (AKT serine/threonine kinase 1)
- CSNK1A1 (casein kinase 1 alpha 1)
- PABIR2 (PABIR family member 2)
- MRPS6 (mitochondrial ribosomal protein S6)
- FBXW7 (F-box and WD repeat domain containing 7)
- CSNK1E (casein kinase 1 epsilon)
- CDC20B (cell division cycle 20B)
- LRP1 (LDL receptor related protein 1)
- TNFRSF1B (TNF receptor superfamily member 1B)
- ECSCR (endothelial cell surface expressed chemotaxis and apoptosis regulator)
- IL1B (interleukin 1 beta)
- TMEM259 (transmembrane protein 259)
- MTOR (mechanistic target of rapamycin kinase)
- MDM2 (MDM2 proto-oncogene)
- HAMP (hepcidin antimicrobial peptide)
- ADAM8 (ADAM metallopeptidase domain 8)
- TAF1 (TATA-box binding protein associated factor 1)
- TF (transferrin)

Identifier: GO:0045732
Synonyms: positive regulation of cellular protein breakdown; positive regulation of cellular protein catabolic process; positive regulation of cellular protein catabolism; positive regulation of cellular protein degradation; positive regulation of protein breakdown; positive regulation of protein catabolism
Parent terms: is a positive regulation of catabolic process; is a regulation of protein catabolic process; is a positive regulation of protein metabolic process
Regulates: positively regulates protein catabolic process
Child terms with annotated genes: positive regulation of low-density lipoprotein particle receptor catabolic process (2); positive regulation of membrane protein ectodomain proteolysis (11); positive regulation of proteasomal protein catabolic process (87); positive regulation of protein catabolic process in the vacuole (5); positive regulation of chaperone-mediated autophagy (1); positive regulation of ubiquitin-dependent protein catabolic process (78)
